Amoebiasis
Homo sapiens, miEAA, KEGG mature

microRNAs (1042):
hsa-miR-4519, hsa-miR-183-3p, hsa-miR-375-3p, hsa-miR-6504-3p, hsa-miR-4656, hsa-miR-4483, hsa-miR-30b-5p, hsa-miR-3622a-3p, hsa-miR-4524a-3p, hsa-miR-4524a-5p, hsa-miR-520f-3p, hsa-miR-6086, hsa-miR-7152-5p, hsa-miR-340-3p, hsa-miR-603, hsa-miR-181b-2-3p, hsa-miR-6827-3p, hsa-miR-4317, hsa-miR-6821-5p, hsa-miR-661, hsa-miR-143-5p, hsa-miR-802, hsa-miR-4430, hsa-miR-143-3p, hsa-miR-495-3p,
hsa-miR-29b-1-5p, hsa-miR-4306, hsa-miR-1225-3p, hsa-miR-4270, hsa-miR-3165, hsa-miR-302b-5p, hsa-miR-6733-5p, hsa-miR-3129-5p, hsa-miR-6747-3p, hsa-miR-744-5p, hsa-miR-548ap-3p, hsa-miR-548ah-5p, hsa-miR-636, hsa-miR-224-5p, hsa-miR-6801-5p, hsa-miR-767-5p, hsa-miR-6742-3p, hsa-miR-514a-5p, hsa-miR-499a-3p, hsa-miR-6792-5p, hsa-miR-508-3p, hsa-miR-196b-5p, hsa-miR-660-3p, hsa-miR-6835-5p, hsa-miR-4690-3p,
hsa-miR-301b-3p, hsa-miR-503-3p, hsa-miR-181d-3p, hsa-miR-4741, hsa-miR-4706, hsa-miR-499b-3p, hsa-miR-382-5p, hsa-miR-5000-3p, hsa-miR-519c-3p, hsa-miR-205-5p, hsa-miR-4750-3p, hsa-miR-5196-3p, hsa-miR-6737-5p, hsa-miR-484, hsa-miR-5739, hsa-miR-296-3p, hsa-miR-548aq-3p, hsa-miR-320b, hsa-miR-199b-5p, hsa-miR-373-3p, hsa-miR-7110-5p, hsa-miR-15a-5p, hsa-miR-6751-5p, hsa-miR-370-3p, hsa-miR-3124-5p,
hsa-miR-769-5p, hsa-miR-338-3p, hsa-miR-3680-3p, hsa-miR-4733-3p, hsa-miR-6499-3p, hsa-miR-4653-3p, hsa-miR-30e-5p, hsa-miR-3185, hsa-miR-23a-5p, hsa-miR-582-5p, hsa-miR-744-3p, hsa-miR-548bb-3p, hsa-miR-6799-5p, hsa-miR-1205, hsa-miR-34c-5p, hsa-miR-877-5p, hsa-miR-4659a-3p, hsa-miR-6783-5p, hsa-miR-6869-5p, hsa-miR-137-3p, hsa-miR-299-3p, hsa-miR-187-3p, hsa-miR-127-5p, hsa-miR-339-3p, hsa-miR-6073,
hsa-miR-647, hsa-miR-6720-5p, hsa-miR-6780a-3p, hsa-miR-4776-5p, hsa-miR-1273h-5p, hsa-miR-9500, hsa-miR-6875-3p, hsa-miR-4265, hsa-miR-4318, hsa-miR-760, hsa-miR-6803-5p, hsa-miR-4486, hsa-miR-7151-3p, hsa-miR-548ar-5p, hsa-miR-548c-3p, hsa-miR-564, hsa-miR-33a-5p, hsa-miR-371a-5p, hsa-miR-138-5p, hsa-miR-4291, hsa-miR-497-5p, hsa-miR-3122, hsa-miR-766-5p, hsa-miR-6855-5p, hsa-miR-4524b-5p,
hsa-miR-548az-5p, hsa-miR-3667-3p, hsa-let-7a-2-3p, hsa-miR-421, hsa-miR-4433a-3p, hsa-miR-656-5p, hsa-miR-4761-5p, hsa-miR-3130-3p, hsa-miR-4732-5p, hsa-miR-1538, hsa-miR-6884-3p, hsa-miR-1299, hsa-miR-4492, hsa-miR-342-5p, hsa-miR-153-3p, hsa-miR-125b-5p, hsa-miR-1976, hsa-miR-3652, hsa-miR-1-3p, hsa-miR-432-3p, hsa-miR-3162-3p, hsa-miR-4662b, hsa-miR-99a-5p, hsa-miR-127-3p, hsa-miR-6090,
hsa-miR-29c-3p, hsa-miR-3622b-5p, hsa-miR-6785-5p, hsa-miR-377-5p, hsa-miR-4533, hsa-miR-5007-5p, hsa-miR-185-5p, hsa-miR-4682, hsa-miR-5706, hsa-miR-4773, hsa-miR-4520-2-3p, hsa-miR-887-3p, hsa-miR-27a-3p, hsa-miR-206, hsa-miR-451a, hsa-miR-3187-5p, hsa-miR-609, hsa-miR-5586-3p, hsa-miR-20b-5p, hsa-miR-3660, hsa-miR-4520-3p, hsa-miR-4753-3p, hsa-miR-3160-3p, hsa-miR-642b-5p, hsa-miR-300,
hsa-miR-3916, hsa-miR-4432, hsa-miR-548x-5p, hsa-miR-7705, hsa-miR-181c-3p, hsa-miR-5088-5p, hsa-miR-3924, hsa-miR-105-5p, hsa-miR-5089-3p, hsa-miR-6894-5p, hsa-miR-3150a-5p, hsa-miR-6811-5p, hsa-miR-6511b-5p, hsa-miR-548t-3p, hsa-miR-3124-3p, hsa-miR-6797-3p, hsa-miR-301a-5p, hsa-miR-302e, hsa-miR-4296, hsa-miR-378b, hsa-miR-1252-3p, hsa-miR-548ap-5p, hsa-miR-4659b-3p, hsa-miR-433-3p, hsa-let-7b-5p,
hsa-miR-4664-5p, hsa-miR-5011-3p, hsa-let-7e-5p, hsa-miR-4797-3p, hsa-miR-133b, hsa-miR-505-3p, hsa-miR-613, hsa-miR-8082, hsa-miR-139-5p, hsa-miR-125a-5p, hsa-miR-409-3p, hsa-miR-3190-5p, hsa-miR-27b-5p, hsa-miR-510-3p, hsa-miR-548aw, hsa-miR-3142, hsa-miR-574-3p, hsa-miR-1208, hsa-miR-130a-3p, hsa-miR-100-3p, hsa-miR-374a-5p, hsa-miR-503-5p, hsa-miR-3121-3p, hsa-miR-1182, hsa-miR-4316,
hsa-miR-542-3p, hsa-miR-920, hsa-miR-6740-3p, hsa-miR-500a-5p, hsa-miR-211-5p, hsa-miR-214-3p, hsa-miR-214-5p, hsa-miR-6771-3p, hsa-miR-4635, hsa-miR-605-5p, hsa-miR-4275, hsa-miR-655-5p, hsa-miR-1236-3p, hsa-miR-4795-5p, hsa-miR-302a-5p, hsa-miR-4789-3p, hsa-miR-4781-5p, hsa-miR-363-5p, hsa-miR-924, hsa-miR-4647, hsa-miR-17-5p, hsa-miR-511-3p, hsa-miR-561-5p, hsa-miR-324-3p, hsa-miR-520d-3p,
hsa-miR-4251, hsa-miR-6870-5p, hsa-miR-495-5p, hsa-miR-548x-3p, hsa-miR-888-5p, hsa-miR-548an, hsa-miR-302d-3p, hsa-miR-4528, hsa-miR-7703, hsa-miR-5591-3p, hsa-miR-1226-3p, hsa-miR-30d-5p, hsa-miR-627-5p, hsa-miR-8080, hsa-miR-3150b-5p, hsa-miR-2277-3p, hsa-miR-6832-5p, hsa-miR-4538, hsa-miR-548c-5p, hsa-miR-7856-5p, hsa-miR-24-3p, hsa-miR-4660, hsa-miR-6511b-3p, hsa-miR-2115-5p, hsa-miR-6883-3p,
hsa-miR-346, hsa-miR-3609, hsa-miR-6727-3p, hsa-miR-6826-5p, hsa-miR-590-3p, hsa-miR-129-5p, hsa-miR-4302, hsa-miR-6809-5p, hsa-miR-4283, hsa-miR-1204, hsa-miR-1268a, hsa-miR-5694, hsa-miR-3658, hsa-miR-30e-3p, hsa-miR-1301-3p, hsa-miR-1909-3p, hsa-miR-548ad-5p, hsa-miR-4644, hsa-miR-4510, hsa-let-7a-5p, hsa-miR-8485, hsa-miR-215-5p, hsa-miR-7160-5p, hsa-miR-155-5p, hsa-miR-658,
hsa-miR-1180-5p, hsa-miR-5091, hsa-miR-9-5p, hsa-miR-6807-5p, hsa-miR-539-5p, hsa-miR-6849-3p, hsa-miR-7162-5p, hsa-miR-3170, hsa-miR-571, hsa-let-7c-3p, hsa-miR-4500, hsa-miR-526b-3p, hsa-miR-147b-3p, hsa-miR-9-3p, hsa-miR-3152-5p, hsa-miR-6881-5p, hsa-miR-6828-5p, hsa-miR-6882-3p, hsa-miR-30d-3p, hsa-miR-1245b-5p, hsa-miR-6867-5p, hsa-miR-653-5p, hsa-miR-548aq-5p, hsa-miR-6773-3p, hsa-miR-548ay-5p,
hsa-miR-146b-5p, hsa-miR-6127, hsa-miR-552-3p, hsa-miR-4539, hsa-miR-6820-3p, hsa-miR-3929, hsa-miR-340-5p, hsa-miR-939-3p, hsa-miR-363-3p, hsa-miR-4534, hsa-miR-559, hsa-miR-633, hsa-miR-3679-3p, hsa-miR-4279, hsa-miR-765, hsa-miR-6894-3p, hsa-miR-183-5p, hsa-miR-489-3p, hsa-miR-4277, hsa-miR-761, hsa-miR-493-5p, hsa-miR-922, hsa-miR-663a, hsa-miR-8081, hsa-miR-1253,
hsa-miR-4739, hsa-miR-1295b-5p, hsa-miR-6868-3p, hsa-miR-335-5p, hsa-miR-4779, hsa-miR-8064, hsa-miR-605-3p, hsa-miR-4271, hsa-miR-450a-1-3p, hsa-miR-142-3p, hsa-miR-1270, hsa-miR-1587, hsa-miR-1202, hsa-miR-4747-5p, hsa-miR-654-3p, hsa-miR-93-3p, hsa-miR-128-3p, hsa-miR-548l, hsa-miR-6511a-3p, hsa-miR-520e-3p, hsa-miR-4747-3p, hsa-miR-888-3p, hsa-miR-4642, hsa-miR-149-3p, hsa-miR-656-3p,
hsa-miR-486-5p, hsa-miR-5010-5p, hsa-miR-196a-3p, hsa-miR-140-3p, hsa-miR-4725-3p, hsa-miR-103a-3p, hsa-miR-335-3p, hsa-miR-4504, hsa-miR-4802-5p, hsa-miR-6817-3p, hsa-miR-33a-3p, hsa-miR-6797-5p, hsa-miR-25-5p, hsa-miR-194-5p, hsa-miR-4257, hsa-miR-548aj-5p, hsa-miR-7114-3p, hsa-miR-3913-5p, hsa-miR-6871-3p, hsa-miR-4540, hsa-miR-141-3p, hsa-miR-6838-5p, hsa-miR-939-5p, hsa-miR-6885-3p, hsa-miR-3161,
hsa-miR-106a-5p, hsa-miR-4775, hsa-miR-302b-3p, hsa-miR-4756-5p, hsa-miR-4300, hsa-miR-7847-3p, hsa-miR-6893-3p, hsa-miR-4458, hsa-miR-4482-5p, hsa-miR-193b-3p, hsa-miR-4517, hsa-miR-4769-3p, hsa-miR-135a-5p, hsa-miR-3650, hsa-miR-548au-5p, hsa-miR-580-3p, hsa-miR-548t-5p, hsa-miR-887-5p, hsa-miR-4477b, hsa-miR-212-3p, hsa-miR-4476, hsa-miR-30a-3p, hsa-miR-218-5p, hsa-miR-548z, hsa-miR-6735-3p,
hsa-miR-4280, hsa-miR-5688, hsa-miR-548am-5p, hsa-miR-6767-3p, hsa-miR-6124, hsa-miR-548a-5p, hsa-miR-892b, hsa-miR-223-3p, hsa-miR-548b-3p, hsa-miR-516a-3p, hsa-miR-519d-3p, hsa-miR-7112-5p, hsa-miR-5006-5p, hsa-miR-532-5p, hsa-miR-148b-3p, hsa-miR-7114-5p, hsa-miR-6512-3p, hsa-miR-6756-5p, hsa-miR-150-5p, hsa-miR-181a-5p, hsa-miR-520b-3p, hsa-miR-5008-5p, hsa-miR-3134, hsa-miR-6860, hsa-miR-29a-5p,
hsa-miR-548aa, hsa-miR-329-3p, hsa-miR-548j-5p, hsa-miR-8077, hsa-miR-487a-3p, hsa-miR-6756-3p, hsa-miR-4724-5p, hsa-miR-301a-3p, hsa-let-7i-5p, hsa-miR-3978, hsa-miR-548h-5p, hsa-miR-6513-5p, hsa-miR-3921, hsa-miR-532-3p, hsa-miR-5571-5p, hsa-miR-136-5p, hsa-miR-6721-5p, hsa-miR-936, hsa-miR-1249-5p, hsa-miR-6873-3p, hsa-miR-6836-5p, hsa-miR-339-5p, hsa-miR-6838-3p, hsa-miR-4498, hsa-miR-320a-3p,
hsa-miR-1275, hsa-miR-8058, hsa-miR-3135b, hsa-miR-5193, hsa-miR-301b-5p, hsa-miR-96-5p, hsa-miR-4693-3p, hsa-miR-4643, hsa-miR-4745-5p, hsa-miR-182-5p, hsa-miR-4424, hsa-miR-21-5p, hsa-miR-4446-5p, hsa-miR-381-3p, hsa-miR-122-5p, hsa-miR-548o-5p, hsa-miR-378e, hsa-miR-569, hsa-miR-18a-5p, hsa-miR-92b-3p, hsa-miR-130b-3p, hsa-miR-5196-5p, hsa-miR-675-5p, hsa-miR-937-5p, hsa-miR-625-5p,
hsa-miR-501-5p, hsa-miR-8054, hsa-miR-3150b-3p, hsa-miR-8070, hsa-miR-590-5p, hsa-miR-218-1-3p, hsa-miR-4287, hsa-miR-548ac, hsa-miR-520d-5p, hsa-miR-4525, hsa-miR-6130, hsa-miR-4791, hsa-miR-144-3p, hsa-miR-4693-5p, hsa-miR-548as-5p, hsa-miR-5681a, hsa-miR-371b-5p, hsa-miR-548g-5p, hsa-miR-132-3p, hsa-miR-455-3p, hsa-miR-146a-3p, hsa-miR-1257, hsa-miR-203a-3p, hsa-miR-8083, hsa-miR-544b,
hsa-miR-5002-5p, hsa-miR-378c, hsa-miR-3674, hsa-miR-608, hsa-miR-200c-3p, hsa-miR-4796-3p, hsa-miR-620, hsa-miR-20a-5p, hsa-miR-373-5p, hsa-miR-548w, hsa-miR-3973, hsa-miR-6808-3p, hsa-miR-5197-3p, hsa-miR-3164, hsa-miR-6847-5p, hsa-miR-6830-5p, hsa-miR-3619-5p, hsa-miR-3153, hsa-miR-190a-3p, hsa-miR-4694-3p, hsa-miR-222-5p, hsa-miR-4441, hsa-miR-5192, hsa-miR-4284, hsa-miR-362-3p,
hsa-miR-1248, hsa-miR-297, hsa-miR-1294, hsa-miR-3133, hsa-miR-432-5p, hsa-miR-106b-5p, hsa-miR-499a-5p, hsa-miR-200b-3p, hsa-miR-518c-5p, hsa-miR-193a-5p, hsa-let-7g-3p, hsa-miR-3620-5p, hsa-miR-7158-3p, hsa-miR-7-1-3p, hsa-miR-3661, hsa-miR-103b, hsa-miR-5001-5p, hsa-miR-4793-3p, hsa-miR-645, hsa-miR-30a-5p, hsa-miR-3169, hsa-miR-1277-5p, hsa-miR-216b-5p, hsa-miR-6817-5p, hsa-miR-622,
hsa-miR-892c-3p, hsa-miR-1304-3p, hsa-miR-6752-5p, hsa-miR-101-5p, hsa-miR-3664-3p, hsa-miR-221-3p, hsa-miR-7974, hsa-miR-199a-3p, hsa-miR-885-5p, hsa-miR-6800-3p, hsa-miR-4522, hsa-miR-520a-5p, hsa-miR-4782-5p, hsa-miR-4709-5p, hsa-miR-548am-3p, hsa-miR-195-5p, hsa-miR-670-3p, hsa-miR-1238-3p, hsa-miR-4789-5p, hsa-miR-4511, hsa-miR-5587-5p, hsa-miR-4274, hsa-miR-6842-5p, hsa-miR-4480, hsa-miR-412-3p,
hsa-miR-3689b-3p, hsa-miR-6772-5p, hsa-miR-7977, hsa-miR-4526, hsa-miR-4723-5p, hsa-miR-6722-3p, hsa-miR-3614-5p, hsa-miR-5011-5p, hsa-miR-3171, hsa-miR-3180-5p, hsa-miR-29a-3p, hsa-miR-509-5p, hsa-miR-4489, hsa-miR-3689c, hsa-miR-1914-3p, hsa-miR-6852-5p, hsa-miR-5579-3p, hsa-miR-877-3p, hsa-miR-3187-3p, hsa-miR-140-5p, hsa-miR-616-5p, hsa-miR-6883-5p, hsa-miR-6514-5p, hsa-miR-2278, hsa-miR-6760-5p,
hsa-miR-1910-3p, hsa-miR-3123, hsa-miR-6128, hsa-miR-2117, hsa-miR-455-5p, hsa-miR-3622b-3p, hsa-miR-7515, hsa-miR-4651, hsa-miR-1827, hsa-miR-29c-5p, hsa-miR-548aj-3p, hsa-miR-6511a-5p, hsa-miR-107, hsa-miR-1293, hsa-miR-376b-3p, hsa-miR-769-3p, hsa-miR-6758-5p, hsa-miR-3680-5p, hsa-miR-1912-3p, hsa-miR-513a-3p, hsa-miR-6766-5p, hsa-miR-548h-3p, hsa-miR-589-3p, hsa-miR-5698, hsa-miR-3619-3p,
hsa-miR-4784, hsa-miR-324-5p, hsa-miR-6878-5p, hsa-miR-6759-5p, hsa-miR-4778-3p, hsa-miR-3074-5p, hsa-miR-6747-5p, hsa-miR-6866-5p, hsa-miR-6826-3p, hsa-miR-4536-5p, hsa-miR-26a-1-3p, hsa-miR-6876-5p, hsa-miR-4433b-3p, hsa-miR-3911, hsa-miR-6771-5p, hsa-miR-6728-3p, hsa-miR-548i, hsa-miR-424-5p, hsa-miR-4687-3p, hsa-miR-379-5p, hsa-miR-6842-3p, hsa-miR-525-5p, hsa-miR-1184, hsa-miR-940, hsa-miR-4755-3p,
hsa-miR-874-5p, hsa-miR-548bb-5p, hsa-miR-548ak, hsa-miR-6754-5p, hsa-miR-646, hsa-miR-4705, hsa-miR-18b-5p, hsa-miR-6873-5p, hsa-miR-1261, hsa-miR-125a-3p, hsa-miR-372-5p, hsa-miR-637, hsa-miR-875-3p, hsa-miR-6809-3p, hsa-miR-1295b-3p, hsa-miR-378d, hsa-miR-676-3p, hsa-miR-19b-3p, hsa-miR-6780b-5p, hsa-miR-548d-5p, hsa-miR-93-5p, hsa-miR-4666b, hsa-miR-619-3p, hsa-miR-6730-5p, hsa-miR-208b-3p,
hsa-miR-4999-5p, hsa-miR-3689a-3p, hsa-miR-6776-5p, hsa-miR-5685, hsa-miR-7154-3p, hsa-miR-298, hsa-miR-4668-3p, hsa-miR-548av-5p, hsa-miR-4731-5p, hsa-miR-6501-5p, hsa-miR-543, hsa-let-7d-5p, hsa-miR-1285-3p, hsa-miR-892a, hsa-miR-4738-3p, hsa-miR-448, hsa-miR-4255, hsa-miR-4505, hsa-miR-548n, hsa-miR-152-3p, hsa-miR-891a-3p, hsa-miR-146a-5p, hsa-miR-199a-5p, hsa-miR-31-5p, hsa-miR-4676-3p,
hsa-miR-145-5p, hsa-miR-548j-3p, hsa-miR-4745-3p, hsa-miR-378a-3p, hsa-miR-504-3p, hsa-let-7b-3p, hsa-miR-6770-5p, hsa-miR-4786-3p, hsa-let-7f-5p, hsa-miR-6796-5p, hsa-miR-200a-3p, hsa-miR-548g-3p, hsa-miR-1268b, hsa-miR-185-3p, hsa-miR-509-3-5p, hsa-miR-5009-5p, hsa-miR-30c-1-3p, hsa-miR-4468, hsa-miR-378i, hsa-miR-516b-3p, hsa-miR-501-3p, hsa-miR-4524b-3p, hsa-miR-154-5p, hsa-miR-6074, hsa-miR-367-3p,
hsa-miR-188-3p, hsa-miR-98-5p, hsa-miR-6769a-5p, hsa-miR-4736, hsa-miR-1468-3p, hsa-miR-124-3p, hsa-miR-942-5p, hsa-miR-4786-5p, hsa-miR-4437, hsa-miR-6880-5p, hsa-miR-6760-3p, hsa-miR-186-5p, hsa-miR-4484, hsa-miR-202-3p, hsa-miR-5699-5p, hsa-miR-302d-5p, hsa-miR-4728-5p, hsa-miR-599, hsa-miR-483-3p, hsa-miR-4781-3p, hsa-miR-365a-3p, hsa-miR-26a-5p, hsa-miR-17-3p, hsa-miR-216a-5p, hsa-miR-4800-5p,
hsa-miR-331-3p, hsa-miR-1321, hsa-miR-6077, hsa-miR-3714, hsa-miR-631, hsa-miR-7111-5p, hsa-miR-3120-3p, hsa-miR-5580-5p, hsa-miR-210-3p, hsa-miR-6804-5p, hsa-miR-302a-3p, hsa-miR-548d-3p, hsa-miR-3130-5p, hsa-miR-548ae-3p, hsa-miR-4530, hsa-miR-7109-5p, hsa-miR-4762-3p, hsa-miR-222-3p, hsa-miR-4423-5p, hsa-miR-6779-5p, hsa-miR-6769b-5p, hsa-miR-378a-5p, hsa-miR-454-3p, hsa-miR-1207-3p, hsa-miR-5189-5p,
hsa-miR-652-3p, hsa-miR-7-2-3p, hsa-miR-5582-3p, hsa-miR-6856-5p, hsa-miR-4718, hsa-miR-1343-3p, hsa-miR-6129, hsa-miR-4282, hsa-miR-378f, hsa-miR-1305, hsa-miR-4768-3p, hsa-miR-488-5p, hsa-miR-892c-5p, hsa-miR-3972, hsa-miR-372-3p, hsa-miR-1537-5p, hsa-miR-6847-3p, hsa-miR-184, hsa-let-7c-5p, hsa-miR-7159-5p, hsa-miR-23b-5p, hsa-miR-6507-5p, hsa-miR-591, hsa-miR-4685-3p, hsa-miR-766-3p,
hsa-miR-371a-3p, hsa-miR-153-5p, hsa-miR-466, hsa-miR-1296-3p, hsa-miR-4653-5p, hsa-miR-4684-5p, hsa-miR-6132, hsa-miR-425-3p, hsa-miR-7110-3p, hsa-miR-516b-5p, hsa-miR-585-3p, hsa-miR-3065-3p, hsa-miR-513c-3p, hsa-miR-4722-3p, hsa-miR-4753-5p, hsa-miR-5580-3p, hsa-miR-4293, hsa-miR-4295, hsa-miR-4252, hsa-miR-759, hsa-miR-4774-3p, hsa-miR-29b-3p, hsa-miR-10a-5p, hsa-miR-5702, hsa-miR-101-3p,
hsa-miR-6814-5p, hsa-miR-526b-5p, hsa-miR-615-3p, hsa-miR-6780a-5p, hsa-miR-519a-3p, hsa-miR-204-5p, hsa-miR-4472, hsa-miR-223-5p, hsa-miR-8065, hsa-miR-508-5p, hsa-miR-16-5p, hsa-miR-4436a, hsa-miR-498-5p, hsa-miR-5572, hsa-miR-556-5p, hsa-miR-490-5p, hsa-miR-7162-3p, hsa-miR-329-5p, hsa-miR-3941, hsa-miR-500a-3p, hsa-miR-4742-3p, hsa-miR-4455, hsa-miR-6829-5p, hsa-miR-657, hsa-miR-133a-3p,
hsa-miR-567, hsa-miR-30c-2-3p, hsa-miR-6783-3p, hsa-miR-130b-5p, hsa-miR-548ah-3p, hsa-miR-6878-3p, hsa-miR-3605-5p, hsa-miR-6893-5p, hsa-miR-3201, hsa-miR-192-5p, hsa-miR-4677-3p, hsa-miR-4443, hsa-miR-30b-3p, hsa-miR-935, hsa-miR-3173-3p, hsa-miR-4324, hsa-miR-376a-3p, hsa-miR-520c-3p, hsa-miR-3614-3p, hsa-miR-3922-5p, hsa-miR-4716-5p, hsa-miR-4700-3p, hsa-miR-34a-5p, hsa-miR-519b-3p, hsa-miR-149-5p,
hsa-miR-4272, hsa-miR-4675, hsa-miR-8087, hsa-miR-758-3p, hsa-miR-4506, hsa-miR-502-3p, hsa-miR-548av-3p, hsa-miR-5047, hsa-miR-4478, hsa-miR-4797-5p, hsa-miR-4735-3p, hsa-miR-3919, hsa-miR-3690, hsa-miR-3942-3p, hsa-miR-6854-5p, hsa-miR-6819-5p, hsa-miR-3692-3p, hsa-miR-500b-3p, hsa-miR-3191-5p, hsa-miR-5787, hsa-miR-6891-5p, hsa-miR-2467-3p, hsa-miR-19a-3p, hsa-miR-4665-5p, hsa-miR-5589-3p,
hsa-miR-5591-5p, hsa-miR-6738-5p, hsa-miR-196a-5p, hsa-miR-651-3p, hsa-miR-5590-5p, hsa-miR-208a-3p, hsa-miR-2861, hsa-miR-4452, hsa-miR-612, hsa-miR-5589-5p, hsa-miR-548y, hsa-miR-524-5p, hsa-miR-3606-3p, hsa-miR-23b-3p, hsa-miR-10b-5p, hsa-miR-3910, hsa-miR-5693, hsa-miR-762, hsa-miR-4453, hsa-miR-4418, hsa-miR-6832-3p, hsa-miR-3665, hsa-miR-126-3p, hsa-miR-148a-3p, hsa-miR-4481,
hsa-miR-22-3p, hsa-miR-6787-3p, hsa-miR-6076, hsa-miR-7106-5p, hsa-miR-6501-3p, hsa-miR-4325, hsa-miR-6881-3p, hsa-miR-7-5p, hsa-miR-6745, hsa-miR-6811-3p, hsa-miR-2392, hsa-miR-6788-5p, hsa-miR-4698, hsa-miR-3127-3p, hsa-miR-383-3p, hsa-miR-4322, hsa-miR-548f-5p, hsa-miR-6765-3p, hsa-miR-3666, hsa-miR-4793-5p, hsa-miR-4264, hsa-miR-506-3p, hsa-miR-193a-3p, hsa-miR-3125, hsa-miR-422a,
hsa-miR-6739-5p, hsa-miR-548b-5p, hsa-miR-548k, hsa-miR-6859-5p, hsa-miR-3677-3p, hsa-miR-423-5p, hsa-miR-548ab, hsa-miR-6734-3p, hsa-miR-18a-3p, hsa-miR-6768-3p, hsa-miR-574-5p, hsa-miR-8076, hsa-miR-199b-3p, hsa-miR-32-5p, hsa-miR-6786-3p, hsa-miR-26b-5p, hsa-miR-23a-3p, hsa-miR-25-3p, hsa-miR-142-5p, hsa-miR-6748-5p, hsa-miR-630, hsa-miR-6755-5p, hsa-miR-5590-3p, hsa-miR-6749-3p, hsa-miR-3613-3p,
hsa-miR-4683, hsa-miR-2355-3p, hsa-miR-452-5p, hsa-miR-30c-5p, hsa-let-7g-5p, hsa-miR-15b-5p, hsa-miR-4426, hsa-miR-3117-3p, hsa-miR-423-3p, hsa-miR-520a-3p, hsa-miR-302c-3p, hsa-miR-1343-5p, hsa-miR-6793-5p, hsa-miR-6825-5p, hsa-miR-5682, hsa-miR-212-5p, hsa-miR-562, hsa-miR-3154, hsa-miR-890, hsa-miR-6726-5p, hsa-miR-4447, hsa-miR-4762-5p, hsa-miR-510-5p, hsa-miR-378h, hsa-miR-92a-3p,
hsa-miR-627-3p, hsa-miR-4709-3p, hsa-miR-548ae-5p, hsa-miR-6133, hsa-miR-197-3p, hsa-miR-6134, hsa-miR-4759, hsa-miR-6812-5p, hsa-miR-6515-5p, hsa-miR-100-5p, hsa-miR-6514-3p, hsa-miR-5194, hsa-miR-1303, hsa-miR-4529-5p, hsa-miR-219b-5p, hsa-miR-6808-5p, hsa-miR-4766-5p
